# Angelman Syndrome

Organism: Homo sapiens
Source: Harmonizome dataset DisGeNET Gene-Disease Associations
Set type: disease
Association: gene-disease associations curated from genetic association studies
Measurement: genetic association by data aggregation from genome-wide association and other genetic association studies

OMIM mapping confirmed by DO. [SN]. (Human Disease Ontology, DOID_1932)

Genes (89):
- GABRB3 (gamma-aminobutyric acid type A receptor subunit beta3)
- NNAT (neuronatin)
- CASK (calcium/calmodulin dependent serine protein kinase)
- CYFIP1 (cytoplasmic FMR1 interacting protein 1)
- CAMK2A (calcium/calmodulin dependent protein kinase II alpha)
- NIPA2 (NIPA magnesium transporter 2)
- FMR1 (fragile X messenger ribonucleoprotein 1)
- SNURF (SNRPN upstream open reading frame)
- MAFK (MAF bZIP transcription factor K)
- ATRAID (all-trans retinoic acid induced differentiation factor)
- SLC5A7 (solute carrier family 5 member 7)
- NDN (necdin, MAGE family member)
- TUBGCP5 (tubulin gamma complex component 5)
- UROD (uroporphyrinogen decarboxylase)
- EPHA6 (EPH receptor A6)
- HDAC1 (histone deacetylase 1)
- LAMTOR1 (late endosomal/lysosomal adaptor, MAPK and MTOR activator 1)
- MSMB (microseminoprotein beta)
- CYP11A1 (cytochrome P450 family 11 subfamily A member 1)
- EEF1E1 (eukaryotic translation elongation factor 1 epsilon 1)
- HERC1 (HECT and RLD domain containing E3 ubiquitin protein ligase family member 1)
- TP53 (tumor protein p53)
- ATP10A (ATPase phospholipid transporting 10A (putative))
- EP300 (EP300 lysine acetyltransferase)
- MTHFR (methylenetetrahydrofolate reductase)
- OCA2 (OCA2 melanosomal transmembrane protein)
- NIPA1 (NIPA magnesium transporter 1)
- CYP26B1 (cytochrome P450 family 26 subfamily B member 1)
- UBE3A (ubiquitin protein ligase E3A)
- FOXG1 (forkhead box G1)
- ERBB4 (erb-b2 receptor tyrosine kinase 4)
- CBLL2 (Cbl proto-oncogene like 2)
- HDAC2 (histone deacetylase 2)
- ASPM (assembly factor for spindle microtubules)
- HDAC9 (histone deacetylase 9)
- MC1R (melanocortin 1 receptor)
- ESR1 (estrogen receptor 1)
- RNF2 (ring finger protein 2)
- TPPP2 (tubulin polymerization promoting protein family member 2)
- UBE2I (ubiquitin conjugating enzyme E2 I)
- KCNQ3 (potassium voltage-gated channel subfamily Q member 3)
- NPAS3 (neuronal PAS domain protein 3)
- UBE2K (ubiquitin conjugating enzyme E2 K)
- SYNGAP1 (synaptic Ras GTPase activating protein 1)
- APP (amyloid beta precursor protein)
- MECP2 (methyl-CpG binding protein 2)
- PAFAH1B1 (platelet activating factor acetylhydrolase 1b regulatory subunit 1)
- CDKL5 (cyclin dependent kinase like 5)
- STOML3 (stomatin like 3)
- HERC2 (HECT and RLD domain containing E3 ubiquitin protein ligase 2)
- HAP1 (huntingtin associated protein 1)
- DYRK1A (dual specificity tyrosine phosphorylation regulated kinase 1A)
- DERL1 (derlin 1)
- DNAH8 (dynein axonemal heavy chain 8)
- CDKN2C (cyclin dependent kinase inhibitor 2C)
- ZNF197 (zinc finger protein 197)
- ATP8A1 (ATPase phospholipid transporting 8A1)
- DYM (dymeclin)
- MUL1 (mitochondrial E3 ubiquitin protein ligase 1)
- TOP1 (DNA topoisomerase I)
- GABRA5 (gamma-aminobutyric acid type A receptor subunit alpha5)
- NR4A2 (nuclear receptor subfamily 4 group A member 2)
- ACTB (actin beta)
- HTR1A (5-hydroxytryptamine receptor 1A)
- SLC9A6 (solute carrier family 9 member A6)
- SLC6A1 (solute carrier family 6 member 1)
- ASXL3 (ASXL transcriptional regulator 3)
- SNRPN (small nuclear ribonucleoprotein polypeptide N)
- PRKN (parkin RBR E3 ubiquitin protein ligase)
- DDI1 (DDI proteasomal shuttling factor 1)
- TCF4 (transcription factor 4)
- MEF2C (myocyte enhancer factor 2C)
- CFL1 (cofilin 1)
- NPAP1 (nuclear pore associated protein 1)
- PVALB (parvalbumin)
- SLC6A3 (solute carrier family 6 member 3)
- CREBBP (CREB binding lysine acetyltransferase)
- TMPRSS13 (transmembrane serine protease 13)
- PSMD4 (proteasome 26S subunit ubiquitin receptor, non-ATPase 4)
- BDNF (brain derived neurotrophic factor)
- GABRG3 (gamma-aminobutyric acid type A receptor subunit gamma3)
- SCG5 (secretogranin V)
- MST1 (macrophage stimulating 1)
- LMLN (leishmanolysin like peptidase)
- TJP1 (tight junction protein 1)
- PRNP (prion protein (Kanno blood group))
- DBI (diazepam binding inhibitor, acyl-CoA binding protein)
- MKRN3 (makorin ring finger protein 3)
- COPS2 (COP9 signalosome subunit 2)

Link: https://www.disgenet.org/browser/0/1/0/C0162635
